GO0030072 peptide hormone secretion
Homo sapiens, miEAA, miRWalk GO mature

microRNAs (5):
hsa-miR-1-3p, hsa-miR-124-3p, hsa-miR-155-5p, hsa-miR-199a-5p, hsa-miR-26b-5p
